Gene set: aga
Organism: Homo sapiens
Source: Harmonizome dataset GeneRIF Biological Term Annotations
Set type: biological term
Association: gene-biological term associations from literature-supported statements describing functions of genes
Measurement: association by literature curation
aspartylglucosaminidase. Aspartylglucosaminidase is involved in the catabolism of N-linked oligosaccharides of glycoproteins. It cleaves asparagine from N-acetylglucosamines as one of the final steps in the lysosomal breakdown of glycoproteins. The lysosomal storage disease aspartylglycosaminuria is caused by a deficiency in the AGA enzyme. Alternatively spliced transcript variants have been identified. [provided by RefSeq, Jan 2010] (NCBI Entrez Gene Database, 175)

Genes (8):
AGA AR CDKN1A COMT GHRL IGF1 IL1B TNF
